GMP synthase (glutamine-hydrolyzing) activity
Macaca mulatta, Gene Ontology annotations

Catalysis of the reaction: ATP + XMP + L-glutamine + H2O = AMP + diphosphate + GMP + L-glutamate + 2H+.

Identifier: GO:0003922
Parent terms: is a carbon-nitrogen ligase activity, with glutamine as amido-N-donor
Child terms with annotated genes: GMP synthase activity (1)
Aspect: molecular function
Evidence codes: IEA electronic annotation

Genes annotated directly (1):
- GMPS (guanine monophosphate synthase): enables, IEA
